acylglycerol catabolic process (GO:0046464)
Drosophila melanogaster, FlyEnrichr library GO Biological Process GeneRIF Predicted zscore

Set type: genes predicted for the term from their co-expression with genes already linked to it

Genes (47):
Als2, Atg13, BicD, Brca2, CG3632, CG42637, Chd1, CycA, CycD, Dcr-1, dia, elg1, gig, Girdin, GlcT, Gyc76C, Hip14, hop, Khc, l(2)gd1, Mondo, msk, msl-1, pes, Pld,
PolG1, Prestin, Ptp69D, Ranbp21, raptor, RecQ5, RhoGEF2, rig, Rme-8, Sfmbt, sktl, sl, Slik, smg, SoYb, srl, Stat92E, stc, Su(dx), Tak1, tor, TppII
